# DM6S

Organism: Homo sapiens
Source: Probes & Drugs

Targets (4):
- OPRL1 (opioid related nociceptin receptor 1): biochemical pActivity 8.15
- OPRK1 (opioid receptor kappa 1): biochemical pActivity 5.5
- OPRD1 (opioid receptor delta 1): biochemical pActivity 7.73
- OPRM1 (opioid receptor mu 1): biochemical pActivity 8.82
